Organism: Rattus norvegicus
Source: Gene Ontology annotations
Aspect: molecular function
Evidence codes: EXP inferred from experiment; IBA biological aspect of ancestor; IDA direct assay; IEA electronic annotation; ISO sequence orthology

Genes annotated directly (1):
- Upb1: enables, EXP PMID:1536562; IDA PMID:7626590; IDA PMID:8449931; IEA; 2 more

GO term: beta-ureidopropionase activity
Catalysis of the reaction: N-carbamoyl-beta-alanine + H2O = beta-alanine + CO2 + NH4+.
Identifier: GO:0003837
Parent terms: is a hydrolase activity, acting on carbon-nitrogen (but not peptide) bonds, in linear amides
